inflammatory response
Xenopus tropicalis, Gene Ontology annotations

The immediate defensive reaction (by vertebrate tissue) to infection or injury caused by chemical or physical agents. The process is characterized by local vasodilation, extravasation of plasma into intercellular spaces and accumulation of white blood cells and macrophages.

Identifier: GO:0006954
Parent terms: is a defense response
Child terms with annotated genes: inflammatory response to antigenic stimulus (1); acute inflammatory response (3); production of molecular mediator involved in inflammatory response (2); pyroptotic inflammatory response (3); inflammatory response to wounding (1)
Aspect: biological process
Evidence codes: IBA biological aspect of ancestor; IEA electronic annotation

Genes annotated directly: acts upstream of or within, IEA (27):
agtr2 c3 card8 ccr2 ccr7 cd40lg cxcr3.2 cxcr6 il17bl il17c il17d il18 LOC100490339 LOC100492519 LOC100494099 LOC100496716 LOC100497914 LOC101733194 LOC105947414 LOC116409784 LOC116411652 LOC116411653 pycard rarres2 tnfrsf4
traf3ip3 XB5889249

Genes annotated directly: acts upstream of or within, IEA | involved in, IBA (13):
- il1b (interleukin 1 beta)
- LOC100485358 (toll-like receptor 2)
- LOC100485927 (toll-like receptor 2 type-2)
- LOC100487218 (uncharacterized LOC100487218)
- LOC101732196 (apoptosis-associated speck-like protein containing a CARD)
- LOC105946938 (interleukin-1 beta-like)
- LOC108644487 (neurofilament heavy polypeptide-like)
- LOC116407562 (NACHT, LRR and PYD domains-containing protein 1b allele 3-like)
- tlr1 (toll-like receptor 1)
- tlr14.2 (toll-like receptor14 isotype 2)
- tlr14.3 (toll-like receptor14 isotype 3)
- tlr2 (toll like receptor 2)
- tlr6 (toll like receptor 6)

Genes annotated directly: involved in, IBA (54):
- ptgir (prostaglandin I2 receptor)
- ggt5 (gamma-glutamyltransferase 5)
- cmklr2 (chemerin chemokine-like receptor 2)
- LOC116412385 (chemokine-like receptor 1)
- cmklr1 (chemerin chemokine-like receptor 1)
- tlr13 (toll-like receptor 13)
- il6 (interleukin 6)
- tlr21 (toll-like receptor 21)
- LOC116412387 (probable G-protein coupled receptor 33)
- ptger4 (prostaglandin E receptor 4)
- LOC116412382 (C3a anaphylatoxin chemotactic receptor-like)
- tusc2 (tumor suppressor 2, mitochondrial calcium regulator)
- LOC100489149 (chemokine-like receptor 1)
- relb (v-rel avian reticuloendotheliosis viral oncogene homolog B)
- tnfrsf1a (TNF receptor superfamily member 1A)
- LOC116407926 (N-formyl peptide receptor 3-like)
- LOC108648117 (N-formyl peptide receptor 2)
- LOC100491339 (chemokine-like receptor 1)
- LOC100487973 (toll-like receptor 2)
- ptger1 (prostaglandin E receptor 1)
- tlr22 (toll-like receptor 22)
- LOC116408072 (C3a anaphylatoxin chemotactic receptor-like)
- LOC101732071 (N-formyl peptide receptor 2)
- c5ar1 (complement C5a receptor 1)
- tlr5 (toll like receptor 5)
- LOC116407993 (C3a anaphylatoxin chemotactic receptor-like)
- ptger3 (prostaglandin E receptor 3)
- LOC116407632 (NACHT, LRR and PYD domains-containing protein 1b allele 2-like)
- cd44 (CD44 molecule (IN blood group))
- rel (v-rel avian reticuloendotheliosis viral oncogene homolog)
- ptgdr (prostaglandin D2 receptor (DP))
- LOC100495326
- LOC116407925 (chemokine-like receptor 1)
- c3ar1 (complement C3a receptor 1)
- LOC116412269 (N-formyl peptide receptor 2-like)
- fpr3 (formyl peptide receptor 3)
- LOC108648783
- rela (RELA proto-oncogene, NF-kB subunit)
- ptgfr (prostaglandin F receptor (FP))
- LOC101732960 (chemokine-like receptor 1)
- afap1l2 (actin filament associated protein 1 like 2)
- LOC100498493
- LOC116412386 (probable G-protein coupled receptor 33)
- ltb4r (leukotriene B4 receptor)
- LOC116412271 (probable G-protein coupled receptor 33)
- LOC100491170 (C3a anaphylatoxin chemotactic receptor)
- LOC100490494 (N-formyl peptide receptor 2)
- LOC100491504 (chemokine-like receptor 1)
- LOC101731906 (C3a anaphylatoxin chemotactic receptor)
- tbxa2r (thromboxane A2 receptor)
- ptger2 (prostaglandin E receptor 2)
- LOC108648060 (chemokine-like receptor 1)
- nlrp1 (NLR family, pyrin domain containing 1)
- LOC116412268 (C3a anaphylatoxin chemotactic receptor-like)

Further genes annotated to more specific terms (8):
LOC105948365, ahsg, il4r, ninj1, naip, tlr3, LOC116406436, npff
